Organism: Drosophila melanogaster
Source: FlyBase phenotype annotations (phenotypic class, or the anatomical structure affected)

Genes whose perturbation gives this phenotype (3):
- Ir56b (Ionotropic receptor 56b): Ir56b<GAL4> PMID:35294865; Ir56b<1.CRISPR> PMID:35294865
- Ir25a (Ionotropic receptor 25a): Ir25a<2> PMID:35294865
- Ir76b (Ionotropic receptor 76b): Ir76b<1> PMID:35294865

Phenotype: short labellar taste bristle S-c
Short labellar taste bristle that does not respond to bitter stimuli (Weiss et al., 2011) and does not contain a Gr66a-expressing bitter-sensitive neuron (Weiss et al., 2011; Jaeger et al., 2018).
Identifier: FBbt:00051969
Synonyms: S-c sensillum
Parent terms: is a short labellar taste bristle
